Set: endoplasmic reticulum-Golgi intermediate compartment (GO:0005793)
Organism: Caenorhabditis elegans
Source: WormEnrichr library Coexpression Predicted GO Cellular Component 2018
Set type: genes predicted for the term from their co-expression with genes already linked to it

Genes (104):
- agxt-1 (Alanine--glyoxylate aminotransferase)
- aps-1 (AP complex subunit sigma)
- C34D4.4 (putative Golgi apparatus membrane protein-like protein C34D4.4)
- C43E11.9 (60S ribosome subunit biogenesis protein NIP7 homolog)
- C49H3.3 (UPF0642 protein YBL028C)
- cap-1 (F-actin-capping protein subunit alpha)
- cav-1 (Caveolin;Caveolin-1)
- cdl-1 (Histone RNA hairpin-binding protein)
- ceh-20 (Homeobox protein ceh-20)
- chw-1 (CHp/Wrch Rho-like protein homolog)
- cnd-1 (Neurogenic differentiation factor 1)
- cni-1 (Protein cornichon homolog 1)
- copd-1 (putative coatomer subunit delta)
- copz-1 (putative coatomer subunit zeta)
- cytb-5.1 (Cytochrome b5)
- dao-3 (C-1-tetrahydrofolate synthase, cytoplasmic)
- der-2 (Derlin-2)
- dhs-29 (NADP-retinol dehydrogenase)
- dnj-27 (DnaJ homolog subfamily C member 10;Thioredoxin domain-containing protein)
- dnj-7 (J domain-containing protein)
- dpy-19 (C-mannosyltransferase dpy-19)
- dpy-30 (Dosage compensation protein dpy-30)
- dpy-7 (Cuticle collagen dpy-7)
- elof-1 (Transcription elongation factor 1 homolog)
- epn-1 (ENTH domain-containing protein)
- erd-2.1 (ER lumen protein-retaining receptor erd-2.1)
- erd-2.2 (ER lumen protein-retaining receptor erd-2.2)
- ergi-2 (Endoplasmic reticulum-Golgi intermediate compartment protein 2)
- ergi-3 (Endoplasmic reticulum-Golgi intermediate compartment protein 3)
- F47B7.2 (Sulfhydryl oxidase)
- F53F1.2 (NADP-dependent oxidoreductase domain-containing protein)
- gna-1 (Glucosamine 6-phosphate N-acetyltransferase)
- hadb-1 (putative 3-ketoacyl-CoA thiolase)
- hel-1 (Spliceosome RNA helicase DDX39B homolog)
- his-24 (Histone 24)
- his-72 (Histone H3.3 type 2)
- hlh-14 (Helix-loop-helix protein 14)
- hmg-1.1 (HMG box domain-containing protein)
- hmg-1.2 (High mobility group protein 1.2)
- hsb-1 (Heat shock factor-binding protein 1)
- hsp-3 (Heat shock 70 kDa protein C)
- htz-1 (Histone H2A.V)
- hut-1 (UAA transporter)
- ife-2 (Eukaryotic translation initiation factor 4E-2)
- ile-2 (L-type lectin-like domain-containing protein)
- imp-2 (Intramembrane protease 2)
- K02G10.5 (Solute carrier organic anion transporter family member)
- lgg-1 (Protein lgg-1)
- lmp-1 (LAMP family protein lmp-1)
- lon-3 (Cuticle collagen lon-3)
- lpd-5 (NADH dehydrogenase)
- mdt-18 (Mediator of RNA polymerase II transcription subunit 18)
- memb-1 (Golgi SNAP receptor complex member 2 homolog memb-1)
- mig-13 (Abnormal cell migration protein 13)
- mig-2 (Ras-related C3 botulinum toxin substrate 1;Signal recognition particle protein)
- mig-23 (Nucleoside-diphosphatase mig-23)
- mlc-5 (Myosin-2 essential light chain)
- mrpl-15 (Large ribosomal subunit protein uL15m)
- natb-1 (N-alpha-acetyltransferase 20)
- ndua-5 (putative NADH dehydrogenase)
- ndua-8 (NADH dehydrogenase)
- ntl-2.1 (NOT2/NOT3/NOT5 C-terminal domain-containing protein)
- pan-1 (P-granule-associated novel protein 1)
- plpp-1.3 (Phosphatidic acid phosphatase type 2/haloperoxidase domain-containing protein)
- R10E4.9 (Very-long-chain (3R)-3-hydroxyacyl-CoA dehydratase)
- rab-6.2 (Ras-related protein rab-6.2)
- rabr-1 (RAB family)
- rer-1 (Protein RER1 homolog)
- rnf-121 (E3 ubiquitin ligase rnf-121)
- rnp-2 (RRM domain-containing protein)
- rnp-3 (RRM domain-containing protein)
- rpb-7 (DNA-directed RNA polymerase II subunit RPB7)
- rsp-2 (putative splicing factor, arginine/serine-rich 2)
- rsp-6 (putative splicing factor, arginine/serine-rich 6)
- sec-12 (WD_REPEATS_REGION domain-containing protein)
- sec-22 (Vesicle-trafficking protein SEC22b)
- sel-9 (Suppressor/enhancer of lin-12 protein 9)
- set-1 (Histone-lysine N-methyltransferase set-1;SET domain-containing protein)
- sft-4 (Surfeit locus protein 4 homolog)
- snfc-5 (SWI/SNF Subunit INI1 DNA binding domain-containing protein)
- snr-3 (Sm domain-containing protein;putative small nuclear ribonucleoprotein Sm D1)
- snr-4 (putative small nuclear ribonucleoprotein Sm D2)
- snrp-3 (U1 small nuclear ribonucleoprotein C)
- snu-13 (Small nuclear ribonucleoprotein associated homolog 13)
- sorf-1 (Suppressor of organelle fusion 1)
- spcs-1 (Signal peptidase complex subunit 1)
- sph-1 (MARVEL domain-containing protein)
- swan-1 (WD_REPEATS_REGION domain-containing protein)
- tbx-2 (T-box protein 2)
- tmed-10 (GOLD domain-containing protein)
- tmed-4 (GOLD domain-containing protein)
- trx-2 (Thioredoxin;putative thioredoxin-2)
- tsp-14 (Tetraspanin-14)
- tsp-21 (Tetraspanin-21)
- tsp-9 (Tetraspanin)
- txdc-17 (Thioredoxin domain-containing protein 17)
- unc-130 (Forkhead box protein unc-130)
- unc-50 (Protein unc-50)
- unc-78 (Actin-interacting protein 1)
- vhl-1 (von Hippel-Lindau tumor suppressor homolog)
- W09G3.8 (Immediate early response 3-interacting protein 1)
- Y39G8B.1 (NADP-dependent oxidoreductase domain-containing protein)
- Y48A6B.3 (Putative H/ACA ribonucleoprotein complex subunit 2-like protein)
- yif-1 (Protein YIF1)
